Organism: Homo sapiens
Source: ChEA3 tissue library, breast
Content: genes co-expressed with the factor in samples of this tissue

Co-expressed genes (300):
RAX2, EIF3EP2, RPLP0P2, SIGLEC10, TIAM2, ZNF442, SLITRK2, CRYBB2P1, PNLIPRP1, C3orf62, IFT56, RP11-209M4.1, PDE12, MIA2, ST6GAL2, PRDM5, HOATZ, LGI1, CTD-2501B8.1, ZNF492, WASHC2EP, CFAP107, WBP2NL, KCTD19, RP11-52B19.10,
LA16C-431H6.6, NSUN4, DNAI4, NXNL2, CCDC180, SLC24A4, SAMD3, GOLGA2P11, PCBD2, GRAMD4P7, NLRP11, RP11-44F14.1, NBPF9, MAS1, IL21R, KLF2P4, PSMG4, CXorf38, GDNF, MMS22L, CDH8, DACT3, DNAJC5B, ASB18, TVP23A,
DAND5, SLITRK5, SGSM1, AC010886.2, ONECUT3, SEC14L6, ZNF826P, TM4SF20, KIAA0408, RP11-354K4.1, C10orf67, RP11-339B9.1, OR6K1P, CLCN3P1, ADAT2, ZNF92P2, RP11-454F8.2, C10orf143, MKRN3, RP11-296E7.1, RP1-217P22.2, RP3-393P12.1, TRGC2, HNRNPCL1, C2orf92,
ELL, PCDHGA8, AGGF1P3, PPP5D1P, FAR2P3, NRDE2, DNAL1, RP11-288G3.3, NDUFB4P2, RP11-403N16.5, ADH7, ZNF439, HMGB1P25, RPS15AP32, TMEM266, FAAP24, RP11-296P7.4, RPS26P34, TRIM51DP, CCDC136, SNUPN, KCNJ15, AC007040.11, RPS10P20, IFT38,
RP11-119H12.3, RP11-474L11.5, AC003045.1, RP11-324J13.3, TRIM51G, GTF2F2P2, FNDC8, YBX1P3, RP11-149F8.3, SEPTIN7P2, ZNF669, RP1-296G17.3, LCTL, SLC25A34, ZNF559, NUCLEOLINP1, SERPINI2, CHST6, LRRC69, RP11-99A14.1, RNFT2, SLC6A16, HLA-DRB7, RPL23AP35, DGKB,
COX6B1P5, RP11-111M22.2, TAS2R4, WNT2B, FABP2, AC007279.2, ALG9, MRPL53P1, ZNF585B, LRRC57, AC009065.1, AC110926.4, LPO, ZNF835, GABRA4, RP1-59B16.1, COQ10A, AL353662.1, MYCBPAP, PCDHA4, ORAI2, TRMT10B, SCN3B, RP11-722G7.1, ACYP2,
DHODH, GPC2, TMBIM7P, GALR1, PLEKHA3, LGSN, ATP7A, BCRP7, AL049794.1, ATP5MGP2, IGLVVI-22-1, NKAPD1, NSRP1, SRP54-AS1, DNM1P46, CCNB3P1, KIAA0513, ZNF225, RTF1, YBX1P1, XKR5, SMIM11B, TTL, BRAF, LGALS9DP,
CTC-340A15.1, NABP1, NLE1, KLRD1, RP11-484L7.1, BCL2, RPS4XP9, OLA1P3, NQO2, FAM197Y9, RP11-10F11.2, ZNF891, AP1M1, YBX1P6, ABRAXAS1, CA5A, SCLY, CCDC66, NOS1, XKR4, FBXO48, NMT2, ZNF383, FAM153B, MCF2L2,
AC156455.2, CACNB4, CYB5R5, SP100, MTRFR, RAD51D, GRK4, LRP2BP, SKA1, RP11-483G21.3, ZNF430, TVP23C, PROSER3, TMEM78, BORCS8, TMEM236, ANKUB1, LRRC2, MTO1, NPHP1, SSX13P, GUSBP3, GABRA1, ZNF844, EFCAB5,
NOS2P3, SIAH3, ZNF713, LYRM4, ZNF570, GABRB3, CFAP97D1, ZNF829, ARHGAP10, CTC-281F24.3, CEP41, CYP20A1, SAG, KCNJ14, EFCAB10, HNRNPCP8, BRAFP1, MINDY2, ZNF154, ZNF347, ZNF394, AC073065.3, TOGARAM2, CFAP92, UQCRHL,
C4BPB, LDHAL6A, RPS26P47, ZNF568, RAD54L2, ZKSCAN3, ZNF793, DMAC2L, SNRNP35, HLA-DPB2, CNNM2, LSAMP, ATAD3C, TCAF2, FASLG, RP11-693N9.2, CRLF3, CMSS1, NPAP1, CHST12, GDPGP1, CHRNA7, SNX29P2, CCDC30, FEM1A,
RP11-462B18.1, IDO2, ST18, MYLK3, MORN3, MCM8, ZNF716, DRAXIN, ZNF566, PDP2, CATSPERG, SLC4A1, RP11-631M6.2, AP4S1, TTLL13, GAD2, PHACTR1, POU4F2, IFT81, ATP6AP1L, KIR3DX1, HCN1, RP11-262D11.2, VDAC1P8, RP11-401N16.2

Transcription factor: ZFP82 (ZFP82 zinc finger protein)
